Organism: Homo sapiens
Source: DisGeNET, all sources
Class: Finding

Score 0.1 to 0.3 (19):
- FAS (Fas cell surface death receptor)
- FASLG (Fas ligand)
- ATM (ATM serine/threonine kinase)
- CASP10 (caspase 10)
- IL2RG (interleukin 2 receptor subunit gamma)
- IL7R (interleukin 7 receptor)
- LCK (LCK proto-oncogene, Src family tyrosine kinase)
- LEP (leptin)
- LEPR (leptin receptor)
- CIITA (class II major histocompatibility complex transactivator)
- MYC (MYC proto-oncogene, bHLH transcription factor)
- PGM3 (phosphoglucomutase 3)
- PRKCD (protein kinase C delta)
- RFX5 (regulatory factor X5)
- RFXAP (regulatory factor X associated protein)
- RFXANK (regulatory factor X associated ankyrin containing protein)
- RASGRP1 (RAS guanyl releasing protein 1)
- EPG5 (ectopic P-granules 5 autophagy tethering factor)
- MAGT1 (magnesium transporter 1)

Disease: Decreased proportion of CD4-positive T cells
UMLS: C1839304
